# renal artery obstruction

Organism: Danio rerio
Source: Alliance of Genome Resources disease annotations
Evidence codes: IEA electronic annotation

Narrowing or occlusion of the RENAL ARTERY or arteries. It is due usually to ATHEROSCLEROSIS; FIBROMUSCULAR DYSPLASIA; THROMBOSIS; EMBOLISM, or external pressure. The reduced renal perfusion can lead to renovascular hypertension (HYPERTENSION, RENOVASCULAR).

Associated genes (2):
- sod1 (superoxide dismutase 1, soluble): marker via orthology, IEA based on Sod1 (Rno)
- cd40 (CD40 molecule, TNF receptor superfamily member 5): marker via orthology, IEA based on CD40 (Hsa)

Identifier: DOID:2972
Synonyms: Renal Artery Obstructions; Renal Artery Stenoses; Renal Artery Stenosis
Parent terms: is a renal artery disease; is a kidney disease; is a Arterial Occlusive Diseases
